Prolactinoma
Homo sapiens, miEAA, MNDR precursor

microRNAs (551):
hsa-let-7a-1, hsa-let-7a-2, hsa-let-7a-3, hsa-let-7b, hsa-let-7c, hsa-let-7d, hsa-let-7e, hsa-let-7f-1, hsa-let-7f-2, hsa-let-7g, hsa-let-7i, hsa-mir-1-1, hsa-mir-1-2, hsa-mir-100, hsa-mir-101-1, hsa-mir-101-2, hsa-mir-103a-1, hsa-mir-103a-2, hsa-mir-103b-1, hsa-mir-103b-2, hsa-mir-105-1, hsa-mir-105-2, hsa-mir-106a, hsa-mir-106b, hsa-mir-107,
hsa-mir-10a, hsa-mir-10b, hsa-mir-1179, hsa-mir-1180, hsa-mir-1181, hsa-mir-1183, hsa-mir-1184-1, hsa-mir-1202, hsa-mir-1207, hsa-mir-122, hsa-mir-1224, hsa-mir-1227, hsa-mir-1228, hsa-mir-1229, hsa-mir-1231, hsa-mir-1233-1, hsa-mir-1233-2, hsa-mir-1234, hsa-mir-1236, hsa-mir-124-1, hsa-mir-124-2, hsa-mir-124-3, hsa-mir-1245a, hsa-mir-1245b, hsa-mir-1246,
hsa-mir-1247, hsa-mir-1249, hsa-mir-1256, hsa-mir-1258, hsa-mir-125a, hsa-mir-125b-1, hsa-mir-125b-2, hsa-mir-126, hsa-mir-1260a, hsa-mir-1266, hsa-mir-127, hsa-mir-1271, hsa-mir-1273c, hsa-mir-1275, hsa-mir-128-1, hsa-mir-128-2, hsa-mir-1285-1, hsa-mir-1285-2, hsa-mir-1286, hsa-mir-1287, hsa-mir-129-1, hsa-mir-129-2, hsa-mir-1290, hsa-mir-1293, hsa-mir-1296,
hsa-mir-1297, hsa-mir-1299, hsa-mir-1301, hsa-mir-1302-1, hsa-mir-1302-2, hsa-mir-1302-3, hsa-mir-1302-4, hsa-mir-1302-5, hsa-mir-1302-6, hsa-mir-1302-7, hsa-mir-1302-8, hsa-mir-1303, hsa-mir-1305, hsa-mir-130a, hsa-mir-130b, hsa-mir-132, hsa-mir-1322, hsa-mir-1323, hsa-mir-133a-1, hsa-mir-133a-2, hsa-mir-133b, hsa-mir-134, hsa-mir-135a-1, hsa-mir-135a-2, hsa-mir-135b,
hsa-mir-136, hsa-mir-137, hsa-mir-138-1, hsa-mir-138-2, hsa-mir-139, hsa-mir-140, hsa-mir-141, hsa-mir-142, hsa-mir-143, hsa-mir-144, hsa-mir-145, hsa-mir-1469, hsa-mir-146a, hsa-mir-146b, hsa-mir-1471, hsa-mir-147a, hsa-mir-147b, hsa-mir-148a, hsa-mir-148b, hsa-mir-149, hsa-mir-150, hsa-mir-151a, hsa-mir-151b, hsa-mir-152, hsa-mir-153-1,
hsa-mir-153-2, hsa-mir-154, hsa-mir-155, hsa-mir-15b, hsa-mir-16-1, hsa-mir-16-2, hsa-mir-17, hsa-mir-181a-1, hsa-mir-181a-2, hsa-mir-181b-1, hsa-mir-181b-2, hsa-mir-181c, hsa-mir-181d, hsa-mir-182, hsa-mir-1827, hsa-mir-183, hsa-mir-184, hsa-mir-185, hsa-mir-186, hsa-mir-187, hsa-mir-188, hsa-mir-18a, hsa-mir-18b, hsa-mir-1909, hsa-mir-190a,
hsa-mir-190b, hsa-mir-191, hsa-mir-1915, hsa-mir-192, hsa-mir-193a, hsa-mir-193b, hsa-mir-194-1, hsa-mir-194-2, hsa-mir-195, hsa-mir-196a-1, hsa-mir-196a-2, hsa-mir-196b, hsa-mir-197, hsa-mir-1972-1, hsa-mir-198, hsa-mir-199a-1, hsa-mir-199a-2, hsa-mir-199b, hsa-mir-19a, hsa-mir-19b-1, hsa-mir-19b-2, hsa-mir-200a, hsa-mir-200b, hsa-mir-200c, hsa-mir-202,
hsa-mir-203a, hsa-mir-204, hsa-mir-205, hsa-mir-206, hsa-mir-208a, hsa-mir-208b, hsa-mir-20a, hsa-mir-20b, hsa-mir-21, hsa-mir-210, hsa-mir-211, hsa-mir-2110, hsa-mir-212, hsa-mir-214, hsa-mir-215, hsa-mir-216a, hsa-mir-216b, hsa-mir-217, hsa-mir-218-1, hsa-mir-218-2, hsa-mir-22, hsa-mir-221, hsa-mir-222, hsa-mir-223, hsa-mir-224,
hsa-mir-2355, hsa-mir-23a, hsa-mir-23b, hsa-mir-24-1, hsa-mir-24-2, hsa-mir-25, hsa-mir-26a-1, hsa-mir-26a-2, hsa-mir-26b, hsa-mir-27a, hsa-mir-27b, hsa-mir-28, hsa-mir-2861, hsa-mir-296, hsa-mir-297, hsa-mir-298, hsa-mir-299, hsa-mir-29a, hsa-mir-29b-1, hsa-mir-29b-2, hsa-mir-29c, hsa-mir-300, hsa-mir-301a, hsa-mir-301b, hsa-mir-302a,
hsa-mir-302b, hsa-mir-302c, hsa-mir-302d, hsa-mir-302e, hsa-mir-302f, hsa-mir-30a, hsa-mir-30b, hsa-mir-30c-1, hsa-mir-30c-2, hsa-mir-30d, hsa-mir-30e, hsa-mir-31, hsa-mir-3130-1, hsa-mir-3130-2, hsa-mir-3148, hsa-mir-3151, hsa-mir-3163, hsa-mir-3179-1, hsa-mir-3179-2, hsa-mir-3179-3, hsa-mir-3186, hsa-mir-3196, hsa-mir-32, hsa-mir-320a, hsa-mir-320b-1,
hsa-mir-320b-2, hsa-mir-320c-1, hsa-mir-320c-2, hsa-mir-320d-1, hsa-mir-320d-2, hsa-mir-320e, hsa-mir-323a, hsa-mir-323b, hsa-mir-324, hsa-mir-325, hsa-mir-326, hsa-mir-328, hsa-mir-329-1, hsa-mir-329-2, hsa-mir-330, hsa-mir-331, hsa-mir-335, hsa-mir-337, hsa-mir-338, hsa-mir-339, hsa-mir-33a, hsa-mir-33b, hsa-mir-340, hsa-mir-342, hsa-mir-345,
hsa-mir-346, hsa-mir-34a, hsa-mir-34b, hsa-mir-34c, hsa-mir-361, hsa-mir-362, hsa-mir-363, hsa-mir-365a, hsa-mir-365b, hsa-mir-367, hsa-mir-369, hsa-mir-370, hsa-mir-371a, hsa-mir-372, hsa-mir-373, hsa-mir-374a, hsa-mir-374b, hsa-mir-375, hsa-mir-376a-1, hsa-mir-376a-2, hsa-mir-376b, hsa-mir-376c, hsa-mir-377, hsa-mir-378a, hsa-mir-378b,
hsa-mir-378c, hsa-mir-378d-1, hsa-mir-378d-2, hsa-mir-378e, hsa-mir-378f, hsa-mir-378g, hsa-mir-378h, hsa-mir-378i, hsa-mir-379, hsa-mir-381, hsa-mir-382, hsa-mir-383, hsa-mir-384, hsa-mir-3940, hsa-mir-409, hsa-mir-410, hsa-mir-411, hsa-mir-421, hsa-mir-422a, hsa-mir-423, hsa-mir-424, hsa-mir-425, hsa-mir-4257, hsa-mir-429, hsa-mir-4306,
hsa-mir-431, hsa-mir-432, hsa-mir-433, hsa-mir-448, hsa-mir-449a, hsa-mir-449b, hsa-mir-449c, hsa-mir-450a-1, hsa-mir-450a-2, hsa-mir-450b, hsa-mir-451a, hsa-mir-451b, hsa-mir-452, hsa-mir-454, hsa-mir-455, hsa-mir-483, hsa-mir-484, hsa-mir-485, hsa-mir-486-1, hsa-mir-487a, hsa-mir-487b, hsa-mir-488, hsa-mir-489, hsa-mir-490, hsa-mir-491,
hsa-mir-492, hsa-mir-493, hsa-mir-494, hsa-mir-495, hsa-mir-497, hsa-mir-498, hsa-mir-499a, hsa-mir-499b, hsa-mir-500a, hsa-mir-500b, hsa-mir-501, hsa-mir-502, hsa-mir-503, hsa-mir-504, hsa-mir-505, hsa-mir-506, hsa-mir-507, hsa-mir-508, hsa-mir-509-1, hsa-mir-509-2, hsa-mir-509-3, hsa-mir-510, hsa-mir-511, hsa-mir-512-1, hsa-mir-512-2,
hsa-mir-513a-1, hsa-mir-513a-2, hsa-mir-513b, hsa-mir-513c, hsa-mir-514a-1, hsa-mir-514a-2, hsa-mir-514a-3, hsa-mir-515-1, hsa-mir-515-2, hsa-mir-516a-1, hsa-mir-516a-2, hsa-mir-516b-1, hsa-mir-516b-2, hsa-mir-517a, hsa-mir-517c, hsa-mir-518a-1, hsa-mir-518a-2, hsa-mir-518b, hsa-mir-518c, hsa-mir-518e, hsa-mir-518f, hsa-mir-519a-1, hsa-mir-519a-2, hsa-mir-519b, hsa-mir-519c,
hsa-mir-519d, hsa-mir-519e, hsa-mir-520a, hsa-mir-520b, hsa-mir-520c, hsa-mir-520d, hsa-mir-520e, hsa-mir-520f, hsa-mir-520g, hsa-mir-520h, hsa-mir-521-1, hsa-mir-521-2, hsa-mir-522, hsa-mir-523, hsa-mir-524, hsa-mir-525, hsa-mir-526a-1, hsa-mir-526a-2, hsa-mir-526b, hsa-mir-527, hsa-mir-532, hsa-mir-539, hsa-mir-542, hsa-mir-544a, hsa-mir-544b,
hsa-mir-545, hsa-mir-548a-1, hsa-mir-548a-2, hsa-mir-548a-3, hsa-mir-548b, hsa-mir-548c, hsa-mir-548d-1, hsa-mir-548d-2, hsa-mir-550a-1, hsa-mir-550a-2, hsa-mir-550a-3, hsa-mir-550b-1, hsa-mir-550b-2, hsa-mir-551a, hsa-mir-552, hsa-mir-557, hsa-mir-561, hsa-mir-564, hsa-mir-567, hsa-mir-569, hsa-mir-570, hsa-mir-571, hsa-mir-572, hsa-mir-574, hsa-mir-575,
hsa-mir-576, hsa-mir-577, hsa-mir-582, hsa-mir-583, hsa-mir-584, hsa-mir-585, hsa-mir-589, hsa-mir-590, hsa-mir-591, hsa-mir-592, hsa-mir-593, hsa-mir-595, hsa-mir-596, hsa-mir-598, hsa-mir-599, hsa-mir-600, hsa-mir-601, hsa-mir-602, hsa-mir-603, hsa-mir-605, hsa-mir-608, hsa-mir-610, hsa-mir-611, hsa-mir-612, hsa-mir-614,
hsa-mir-615, hsa-mir-616, hsa-mir-619, hsa-mir-621, hsa-mir-622, hsa-mir-624, hsa-mir-625, hsa-mir-627, hsa-mir-628, hsa-mir-629, hsa-mir-632, hsa-mir-633, hsa-mir-635, hsa-mir-636, hsa-mir-637, hsa-mir-638, hsa-mir-640, hsa-mir-641, hsa-mir-642a, hsa-mir-642b, hsa-mir-646, hsa-mir-647, hsa-mir-648, hsa-mir-650, hsa-mir-652,
hsa-mir-654, hsa-mir-655, hsa-mir-657, hsa-mir-658, hsa-mir-659, hsa-mir-660, hsa-mir-661, hsa-mir-662, hsa-mir-663a, hsa-mir-663b, hsa-mir-664a, hsa-mir-668, hsa-mir-671, hsa-mir-675, hsa-mir-7-1, hsa-mir-7-2, hsa-mir-7-3, hsa-mir-708, hsa-mir-711, hsa-mir-718, hsa-mir-744, hsa-mir-758, hsa-mir-760, hsa-mir-765, hsa-mir-766,
hsa-mir-767, hsa-mir-769, hsa-mir-873, hsa-mir-874, hsa-mir-885, hsa-mir-9-1, hsa-mir-9-2, hsa-mir-9-3, hsa-mir-922, hsa-mir-92a-1, hsa-mir-92a-2, hsa-mir-92b, hsa-mir-93, hsa-mir-933, hsa-mir-935, hsa-mir-938, hsa-mir-941-1, hsa-mir-941-3, hsa-mir-941-4, hsa-mir-942, hsa-mir-944, hsa-mir-95, hsa-mir-96, hsa-mir-98, hsa-mir-99a,
hsa-mir-99b
